X-linked dystonia-parkinsonism
Homo sapiens, DISEASES (Jensen lab), knowledge channel; confidence from 1 to 5

A focal dystonia that is characterized by parkinsonism that is frequently accompanied by focal dystonia and progresses to generalized dystonia that has material basis in X-linked recessive inheritance of SVA retrotransposon insertion in the intron of the TATA-box binding protein associated factor 1 gene (TAF1) on chromosome Xq13.1.

Identifier: DOID:0090057
Synonyms: DYT3; Lubag; Lubag Syndrome; Torsion Dystonia-Parkinsonism, Filipino Type; XDP; X-Linked Dystonia-Parkinsonism Syndrome
Parent terms: is a focal dystonia; is a X-linked recessive disease

Genes annotated directly (1):
- TAF1 (TATA-box binding protein associated factor 1): confidence 5, MedlinePlus
